Mycobacterium Antigen complex 85A (MycB fbpA)
Therapeutic Target Database, clinical trial target

Gene: MycB fbpA
Synonyms: Fibronectinbinding protein A; Fbps A; Diacylglycerol acyltransferase/mycolyltransferase Ag85A; Antigen 85 complex A; Ag85A; AcylCoA:diacylglycerol acyltransferase; 85A
Class: Acyltransferase
Function: The antigen 85 proteins (FbpA, FbpB, FbpC) are responsible for the high affinity of mycobacteria for fibronectin, a large adhesive glycoprotein, which facilitates the attachment of M.tuberculosis to murine alveolar macrophages (AMs). They also help to maintain the integrity of the cell wall by catalyzing the transfer of mycolic acids to cell wall arabinogalactan, and through the synthesis of alpha,alpha-trehalose dimycolate (TDM, cord factor). They catalyze the transfer of a mycoloyl residue from one molecule of alpha,alpha-trehalose monomycolate (TMM) to another TMM, leading to the formation of TDM. FbpA mediates triacylglycerol (TAG) formation with long-chain acyl-CoA as the acyl donor and 1,2-dipalmitoyl-sn-glycerol (1,2-dipalmitin) as the acyl acceptor. It has a preference for C26:0-CoAover C18:1-CoA.

Drugs by highest clinical status
Phase 2: MVA-85A
